Ras protein signal transduction
Gallus gallus, Gene Ontology annotations

An intracellular signaling cassette in which a small monomeric GTPase of the Ras subfamily relays a signal.

Identifier: GO:0007265
Synonyms: Ras mediated signal transduction
Parent terms: is a small GTPase-mediated signal transduction
Aspect: biological process
Evidence codes: IBA biological aspect of ancestor; IEA electronic annotation; ISS sequence or structural similarity

Genes annotated directly (5):
- NTN1 (netrin 1): involved in, ISS
- CDK2 (cyclin dependent kinase 2): involved in, IEA
- CCNA2 (cyclin A2): involved in, IEA
- NRAS (neuroblastoma RAS viral oncogene homolog): involved in, ISS; IBA; IEA
- RB1 (RB transcriptional corepressor 1): involved in, IEA

Genes annotated directly: involved in, IBA; IEA (7):
RASSF1, RIT1, KSR1, PLCE1, RALA, HRAS, MAPKAPK5

Genes annotated directly: involved in, IBA (19):
A0A8V0YDX6 BRAP DOK1 DOK2 DOK3 KSR2 MAP3K20 RAPGEF1 RAPGEF5 RAPGEF6 RASGEF1A RASGRF1 RASGRF2 RASGRP1 RASGRP3 RGL1 RGL4 SOS2 USP8
